Organism: Homo sapiens
Source: TransmiR v3, ChIP-seq

Level 1: binding at a predicted promoter (7):
- hsa-mir-10396a
- hsa-mir-3648-2
- hsa-mir-3921
- hsa-mir-508
- hsa-mir-7978
- hsa-mir-8078
- hsa-mir-8083

Level 2: binding at a promoter supported by high-throughput data (1):
hsa-mir-4485

Transcription factor: FOXN3 (forkhead box N3)
